macrophage activation
Rattus norvegicus, Gene Ontology annotations

A change in morphology and behavior of a macrophage resulting from exposure to a cytokine, chemokine, cellular ligand, or soluble factor.

Identifier: GO:0042116
Synonyms: macrophage polarization
Parent terms: is a myeloid leukocyte activation
Child terms with annotated genes: microglial cell activation (36); macrophage activation involved in immune response (21)
Aspect: biological process
Evidence codes: IBA biological aspect of ancestor; IEA electronic annotation; ISO sequence orthology; ISS sequence or structural similarity; NAS non-traceable author statement

Genes annotated directly (3):
- Tmem106a (transmembrane protein 106A): involved in, ISS; IBA; ISO
- Ifng (interferon gamma): involved in, IBA
- Aif1 (allograft inflammatory factor 1): involved in, NAS PMID:7769138

Genes annotated directly: involved in, ISO (5):
- Edn2 (endothelin 2)
- Fcer2 (Fc epsilon receptor II)
- Fcgr3a (Fc gamma receptor 3A)
- Il4 (interleukin 4)
- Tlr4 (toll-like receptor 4)

Genes annotated directly: acts upstream of or within, ISO (13):
- Abcc1 (ATP binding cassette subfamily C member 1)
- C1qtnf4 (C1q and TNF related 4)
- Card6 (caspase recruitment domain family, member 6)
- Epsti1 (epithelial stromal interaction 1)
- Hspa12a (heat shock protein family A (Hsp70) member 12A)
- Jmjd6 (jumonji domain containing 6, arginine demethylase and lysine hydroxylase)
- Lcn10 (lipocalin 10)
- Nr4a1 (nuclear receptor subfamily 4, group A, member 1)
- Pla2g10 (phospholipase A2, group X)
- Pla2g3 (phospholipase A2, group III)
- Slc11a1 (solute carrier family 11 member 1)
- Slc7a2 (solute carrier family 7 member 2)
- Tmem229b (transmembrane protein 229B)

Genes annotated directly: involved in, IEA; ISO (5):
Crtc3, Foxp1, Il13, Stk39, Wnk4

Further genes annotated to more specific terms (46):
Tlr3, Nmi, Sucnr1, Dysf, Il10, Tlr6, Lbp, Hmgb1, Tlr2, Ifngr2, Tlr1, Fpr2, Itgam, Ifngr1, Ifi35, App, Trpv1, C1qa, Sbno2, C5ar1, Ifnb1, Jak2, Nampt, Syk, Casp1,
Tnf, Clu, Jun, Tyrobp, Plcg2, Il10ra, Ticam1, Snca, Cx3cr1, Tlr9, Csf1r, Prkce, Trem2, Trex1, Ager, Kcnj8, Cx3cl1, Naglu, Il33, Grn, Havcr2
